# GOBP_SLEEP

Organism: Mus musculus
Source: MSigDB 2026.2.Mm, GO biological process

sleep

Members (44):
- Ada (adenosine deaminase)
- Adora1 (adenosine A1 receptor)
- Adora2a (adenosine A2a receptor)
- Adrb1 (adrenergic receptor, beta 1)
- Alb (albumin)
- Atp1a3 (ATPase, Na+/K+ transporting, alpha 3 polypeptide)
- Btbd9 (BTB domain containing 9)
- Cacna1i (calcium channel, voltage-dependent, alpha 1I subunit)
- Cartpt (CART prepropeptide)
- Casp1 (caspase 1)
- Chrnb2 (cholinergic receptor nicotinic beta 2 subunit)
- Cort (cortistatin)
- Csf2 (colony stimulating factor 2 (granulocyte-macrophage))
- Drd1 (dopamine receptor D1)
- Drd2 (dopamine receptor D2)
- Drd3 (dopamine receptor D3)
- Fxr1 (FMR1 autosomal homolog 1)
- Gabrb3 (GABRB3, gamma-aminobutyric acid type A receptor subunit beta 3)
- Ghrh (growth hormone releasing hormone)
- Ghrhr (growth hormone releasing hormone receptor)
- Ghrl (ghrelin)
- Gla (galactosidase, alpha)
- Grin2a (glutamate receptor, ionotropic, NMDA2A (epsilon 1))
- Grin2b (glutamate receptor, ionotropic, NMDA2B (epsilon 2))
- Hcrt (hypocretin)
- Il18 (interleukin 18)
- Il6 (interleukin 6)
- Kcna2 (potassium voltage-gated channel, shaker-related subfamily, member 2)
- Mchr1 (melanin-concentrating hormone receptor 1)
- Mtnr1b (melatonin receptor 1B)
- Nmu (neuromedin U)
- Opn4 (opsin 4 (melanopsin))
- Parp1 (poly (ADP-ribose) polymerase family, member 1)
- Per3 (period circadian clock 3)
- Pln (phospholamban)
- Pmch (pro-melanin-concentrating hormone)
- Ptgdr (prostaglandin D receptor)
- Ptgds (prostaglandin D2 synthase (brain))
- Ptger1 (prostaglandin E receptor 1 (subtype EP1))
- Ptger2 (prostaglandin E receptor 2 (subtype EP2))
- Ptger3 (prostaglandin E receptor 3 (subtype EP3))
- Ptger4 (prostaglandin E receptor 4 (subtype EP4))
- Uts2 (urotensin 2)
- Uts2r (urotensin 2 receptor)

Exact source: GO:0030431
